BATF (basic leucine zipper ATF-like transcription factor)
Homo sapiens, ChEA3 tissue library, fibroblast

Content: genes co-expressed with the factor in samples of this tissue

Co-expressed genes (300):
HLA-DRA, HLA-DRB3, HLA-DRB1, GIMAP7, LINGO2, SLAMF1, KRTAP7-1, GIMAP5, CD48, GIMAP6, CD74, URAD, IL1R2, CD53, OPN1MW2, SELL, AQP9, OFD1P11Y, CH17-60O17.5, IKZF1, IGLL5, SCGB1D5P, ACOD1, MROH2B, CD2,
SH3TC1, OFD1P5Y, DAZ1, IGHV3-43, IGKV1-35, RP11-15J23.1, DEFB127, OR5G1P, IGLV2-5, RP11-382A18.3, PCSK5, EQTN, IGKJ4, OR10K2, IGKV3-15, CCR7, CTD-2134P3.2, GARIN3P1, IGHG1, IGKV3D-15, CCL4, SELP, PLEK, IGHV3-73, OR5M14P,
IGKV1-39, MMRN1, CH17-212P11.4, OR4C48P, IGKC, IGHV3-23, RP11-294C11.2, OS9, RP11-696N14.3, IGLV6-57, CCL23, IGHV2-5, IGHG2, IGLV3-9, IGKV1D-39, IGHV3-11, IGHG3, IGLC2, IGKV2-28, IGLV2-14, IGKJ1, UBD, IGHV3-7, IGLJ2, IGHV3-49,
IGKJ2, IGHV1-24, IL1RN, IGKV3-20, IGHV1-18, IFNA14, IGHV1-69, IGKV4-1, IGHV3-20, IGKV2D-28, IGKV1-27, IGKV1-9, IGHV3-53, IGHV1OR15-2, IGHV1-2, GZMB, AC233755.2, IGHV1-58, IGHV3-30, AC141272.1, RP11-55C6.1, CH17-78J1.1, MRC1, OR13D1, IGKV3-11,
OOSP1, RP11-101E19.7, LYZL4, TYR, IGLV1-40, CD3E, IGHJ4, RP11-68D16.1, DYTN, IGHGP, LEUTX, MTCO3P20, MLANA, PRY, CYP2C44, NLRP9P1, IGKV1-5, PLVAP, NOS2P1, AC144838.3, USP9YP29, BNIP3P23, C1DP5, IGHV3-63, DEFB107B,
RP11-97F8.1, PRY2, CD1A, RP11-169K19.1, AMMECR1LP1, RP11-96C23.12, IGKV1OR1-1, IGHV1OR16-1, HLA-DQA2, GCNT1P4, PRAMEF30P, COX6B1P6, IGLV3-21, CDY15P, FAM197Y6, RP11-269M20.2, NMNAT1P1, RP11-134L4.2, MTND5P4, RP11-75N20.2, C3orf85, HMGB3P16, GJA8, AC005794.1, VN1R74P,
FFAR3, SOX5P1, RARRES2P6, AC007322.1, OR1E3, RP11-928F19.3, FXYD6P2, PMEL, WFDC9, RP1-73A14.2, GAPDHP16, RP11-43A1.1, ANKRD62P1, AC005033.6, IGHJ5, ZNF847P, RP11-169D4.3, OR2U1P, RP11-511P7.4, IGHV3-79, OR52P1, PRAMEF32P, PRAMEF29P, RP11-204E4.4, OR11G2,
DDX39AP1, RP11-520H14.1, GIMAP3P, AC073091.2, RP1-139D8.6, RP11-588F10.1, IGHVIII-26-1, OR52K1, CTD-2593A12.2, TRIM51DP, RP11-40H19.1, OR4B2P, RPL38P1, DPPA5P1, RP11-211N8.6, RP11-632K21.6, IGHVIII-76-1, TMEM225, RPS28P8, RP11-308N19.5, TRBV5-7, RP11-436P7.1, TMEM202, TMSB4XP6, OR5H6,
VN1R7P, RPL23AP56, RP11-20E23.1, RP11-529P9.1, RP11-179H18.8, PGAM1P13, OR4K6P, CTD-2117L12.3, RP11-80F22.8, MTCO1P54, AGGF1P9, RP11-336N8.1, RP11-536C10.17, ZDHHC20P2, MOB3B, RP1-261G23.4, RAB28P4, IGHG4, RP11-652G5.1, RP11-553L6.3, PDE6H, VN2R10P, FAM25EP, NTF6B, RP11-547L9.1,
NCSTNP1, RP5-874C20.6, AC092162.2, RP11-80F22.16, RP11-428I12.1, HMHB1, RP1-69B13.2, CSF2RBP1, VN1R8P, TBC1D3P3, RP11-643N23.1, DEFB108B, RP11-383B24.3, RP11-676F20.2, OR5AP2, SLC47A1P1, RP1-274L7.3, OR11J5P, USP9YP19, TRIM49D1, RPSAP22, CTBP2P3, RP11-10F11.2, PRYP6, TMEM207,
MRPS18CP4, COX6CP4, RP1-276J11.2, CIMIP7, VENTXP3, TAAR7P, CTD-2537L20.1, B3GALNT2P1, CXADRP2, PRELID3BP1, AF241726.2, RP11-296C13.1, OR4A12P, KRTAP3-4P, RBMY1A3P, H3P41, IGHVII-74-1, HSF5, OR2J1, RP11-348M3.6, RP11-109G23.1, RP11-163O19.10, CTC-457E21.10, RP13-492C18.2, RP11-191A15.1,
E2F4P1, TTTY25P, RP11-51I5.1, SRIP3, RP11-701B6.1, RP11-136I13.2, IGHV4-39, RP11-690I21.3, TRIM64DP, PSMB11, CD3D, BPIFB5P, HNRNPRP2, PRMT5P1, RP11-463J7.3, MNDA, CTD-2183H9.3, CTD-2144E22.11, CCL18, RP11-38J22.2, RNASE12, XXBAC-BPGBPG34I8.1, RP11-166N6.3, PPP3R2, FAM218BP
